sphingolipid catabolic process (GO:0030149)
Drosophila melanogaster, FlyEnrichr library GO Biological Process GeneRIF

Set type: genes linked to the term through PubMed papers that mention both

Genes (14):
192347, Acsl, bchs, fh, Gal, Gba1a, Gba1b, htl, InR, Mef2, Pdk1, Sap-r, Sirt2, Spl
